# positive regulation of wound healing, spreading of epidermal cells

Organism: Sus scrofa
Source: Gene Ontology annotations
Aspect: biological process
Evidence codes: IEA electronic annotation

Any process that activates or increases the frequency, rate or extent of wound healing, spreading of epidermal cells.

Genes annotated directly (3):
- FERMT1 (FERM domain containing kindlin 1): involved in, IEA
- FERMT2 (FERM domain containing kindlin 2): involved in, IEA
- MTOR (mechanistic target of rapamycin kinase): involved in, IEA

Identifier: GO:1903691
Synonyms: up regulation of wound healing, spreading of epidermal cells; up-regulation of wound healing, spreading of epidermal cells; upregulation of wound healing, spreading of epidermal cells
Parent terms: is a positive regulation of cell migration; is a positive regulation of wound healing; is a regulation of wound healing, spreading of epidermal cells
Regulates: positively regulates wound healing, spreading of epidermal cells
